PMC5486101 F1
Homo sapiens, Enrichr library PFOCR Pathways 2023

Study: PMC5486101
Set type: genes read from a pathway figure of a published paper
Resource: https://pfocr.wikipathways.org/

Genes (9):
ATG16L1, ULK1, ATG5, ATG3, ATG101, ATG10, ATG13, ATG12, ATG7
